# M.drpap

Organism: Caenorhabditis elegans
Source: WormBase anatomy annotations

post-embryonic cell of pedigree M.drpap, only present in male.

Genes expressed here (4):
- unc-73 (CRAL-TRIO domain-containing protein;DH domain-containing protein;Rho guanine nucleotide exchange factor 26;Triple functional domain protein): WBPaper00003027
- egl-15 (Myoblast growth factor receptor egl-15;receptor protein-tyrosine kinase): WBPaper00024207
- cye-1 (G1/S-specific cyclin-E): WBPaper00005708
- dig-1 (Mesocentin): WBPaper00028377

Identifier: WBbt:0007175
Parent terms: is a post-embryonic cell; is a male sex myoblast
